tetraamelia syndrome 1
Homo sapiens, GenCC gene-disease validity submissions

Identifier: MONDO:0060764

Genes (1):
- WNT3 (Wnt family member 3): moderate (autosomal recessive, Genomics England PanelApp); limited (unknown, Labcorp Genetics (formerly Invitae)) PMID:14872406; definitive (autosomal recessive, G2P) PMID:14872406; limited (autosomal recessive, PanelApp Australia) PMID:14872406; 1 more
